ICD10:D580
Homo sapiens, DISEASES (Jensen lab), knowledge channel; confidence from 1 to 5

Genes annotated directly: confidence 5, MedlinePlus (5):
ANK1, EPB42, SLC4A1, SPTA1, SPTB
